Organism: Homo sapiens
Source: Enrichr library BioPlex 2017
Set type: proteins that physically interact with the named protein or belong to its complex
Resource: http://bioplex.hms.harvard.edu/

Genes (18):
PRAME, IFT57, PCM1, JPH4, ARL13B, IFT70A, IFT46, CEP44, AFG2B, ODAD3, SERPINB2, CORO6, IFT74, NDC80, RHPN1, IFT70B, LTBR, FGF8

Gene list: IFT81
